Organism: Homo sapiens
Source: miEAA, miRTarBase mature

microRNAs (36):
- hsa-miR-616-5p
- hsa-miR-145-5p
- hsa-miR-502-5p
- hsa-miR-5195-3p
- hsa-miR-378a-5p
- hsa-miR-4659b-3p
- hsa-miR-640
- hsa-miR-126-5p
- hsa-miR-3180-5p
- hsa-miR-6734-3p
- hsa-miR-6513-3p
- hsa-miR-6821-3p
- hsa-miR-1281
- hsa-miR-371b-5p
- hsa-miR-3667-3p
- hsa-miR-4778-3p
- hsa-miR-4711-5p
- hsa-miR-4795-3p
- hsa-miR-372-5p
- hsa-miR-7112-3p
- hsa-miR-454-5p
- hsa-miR-1245a
- hsa-miR-6841-3p
- hsa-miR-3938
- hsa-miR-6883-3p
- hsa-miR-373-5p
- hsa-miR-6777-3p
- hsa-miR-371a-5p
- hsa-miR-103a-2-5p
- hsa-miR-8079
- hsa-miR-4659a-3p
- hsa-miR-1915-5p
- hsa-miR-6790-3p
- hsa-miR-6868-3p
- hsa-miR-6875-3p
- hsa-miR-4482-3p

microRNA set: BCLAF3
